Organism: Homo sapiens
Source: Harmonizome dataset GeneRIF Biological Term Annotations
Set type: biological term
Association: gene-biological term associations from literature-supported statements describing functions of genes
Measurement: association by literature curation

Genes (22):
ARIH1 BPY2 BPY2B BPY2C HERC1 HERC2 HERC5 HUWE1 ITCH NDFIP1 NDFIP2 NEDD4 NEDD4L PCYT2 PINK1 SMURF2 SPRY2 TRIP12 UBE2D2 UBE3A UBR5 WWP1

Gene set: hect
